GO term: enzyme inhibitor activity
Species: Bos taurus
Database: Gene Ontology annotations
Description: A molecular function regulator that reduces a catalytic activity.
Identifier: GO:0004857
Parent terms: is a enzyme regulator activity; is a molecular function inhibitor activity
Child terms with annotated genes: GTPase inhibitor activity (3); ornithine decarboxylase inhibitor activity (3); telomerase inhibitor activity (4); cyclase inhibitor activity (4); kinase inhibitor activity (69); phosphatase inhibitor activity (39); peptidase inhibitor activity (206); peroxidase inhibitor activity (2); nitric-oxide synthase inhibitor activity (2); lipase inhibitor activity (8); ubiquitin-protein transferase inhibitor activity (8); nuclease inhibitor activity (3); RNA polymerase inhibitor activity (6)
Aspect: molecular function
Further genes annotated only to more specific terms: 350
Evidence codes: IBA biological aspect of ancestor; IDA direct assay; IEA electronic annotation; ISS sequence or structural similarity

Genes annotated directly (11):
- C1QBP (complement C1q binding protein): enables, ISS; IEA
- CHGA (chromogranin A): enables, IDA PMID:12438152
- DYNLL1 (dynein light chain LC8-type 1): enables, ISS
- GCHFR (GTP cyclohydrolase I feedback regulator): enables, IBA
- PDE6G (phosphodiesterase 6G): enables, IDA PMID:33007200; IDA PMID:38159849
- PDE6H (phosphodiesterase 6H): enables, IDA PMID:8382627
- PPIF (peptidylprolyl isomerase F): enables, ISS
- PPP1R16A (protein phosphatase 1 regulatory subunit 16A): enables, IBA
- PPP1R16B (protein phosphatase 1 regulatory subunit 16B): enables, IBA
- SERPINE1 (serpin family E member 1): enables, IDA PMID:8186264; IEA
- TMX1 (thioredoxin related transmembrane protein 1): enables, ISS; IEA

Genes annotated directly: enables, IEA (20):
ANGPTL4, APBA3, COXFA4L2, CRIM1, DTX3L, ECSIT, ETFRF1, FLCN, GMPPA, LOC100139670, NOTCH1, PARP9, PHPT1, PPP1R12A, RD3, SCG5, SIRT1, SNCA, SPRY2, WDTC1
